Compound: PD231232
Species: Homo sapiens
Database: Probes & Drugs

Targets (8):
- GAA (alpha glucosidase): biochemical pActivity 4.9
- GFER (growth factor, augmenter of liver regeneration): biochemical pActivity 5.55
- KCNH2 (potassium voltage-gated channel subfamily H member 2): biochemical pActivity 4.96
- MAPT (microtubule associated protein tau): biochemical pActivity 4.35
- NPC1 (NPC intracellular cholesterol transporter 1): biochemical pActivity 6.15
- RAB9A (RAB9A, member RAS oncogene family): biochemical pActivity 6.4
- RORC (RAR related orphan receptor C): biochemical pActivity 6.45
- SMN1 (survival of motor neuron 1, telomeric): biochemical pActivity 5.0
